Gene list: regulation of translation (GO:0006417)
Species: Danio rerio
Database: FishEnrichr library GO Biological Process GeneRIF Predicted zscore
Set type: genes predicted for the term from their co-expression with genes already linked to it

Genes (124):
prim1, ddx39ab, snu13b, snai1a, cfdp1, irx7, leo1, hes3, nusap1, dpy30, akap12b, atp2b1a, sox11b, esco2, sox3, apela, sall4, ddx27, nop10, pou5f3, wee1, dvl2, ssrp1a, smyd5, elavl1a,
selenoh, dtl, tdgf1, plrg1, ccnd1, cdt1, eif4ebp3l, pes1, brd2a, gpc4, hdac1, nxt2, foxi1, prmt6, cdk9, nog1, panx1a, cdx4, foxh1, sae1, fbl, tbx16, utp25, slc16a1b, rap1aa,
dkc1, vox, mych, vgll4l, nanog, her7, hcfc1a, szl, vrtn, ttk, slc43a1a, ezh2, ncaph, hes6, her1, ryk, nipblb, dhfr, uhrf1, gar1, ruvbl2, lbr, alcamb, actl6a, gdf3,
cyp26a1, gspt1l, id1, chd7, polr1d, gsc, ruvbl1, arf1, dhx16, larp7, etv4, hspb1, pias4a, avd, naa10, ybx1, smarca4a, asb11, metap2b, pcna, vangl2, rac1a, pip5k1aa, ror2, cdc25b,
stm, sp5l, rarab, mapk14a, nucleolin, ctcf, kri1, bmp2b, smo, sfrp1a, cenpw, cnot8, ccne1, her5, arf5, tp53, prps1a, tor1, nolc1, aurka, sox11a, cxcr4a, sox19a, snw1
